Organism: Mus musculus
Source: Enrichr library MGI Mammalian Phenotype 2017
Set type: genes associated with a phenotype

Genes (23):
Bhlhe40, Birc3, Cdkn1a, Cish, CTSV, Fas, Ikzf1, Il2, Il6st, Irf2, Itgal, Lgals9, Mark2, Nfatc2, Pdcd1lg2, Prkdc, Pten, Ptpn2, Ptprc, Spta1, Tank, Tnip1, Zbtb46

Gene set: MP:0008102 lymph node hyperplasia
